Organism: Homo sapiens
Source: miEAA, miRTarBase mature

microRNAs (19):
hsa-miR-192-3p, hsa-miR-223-5p, hsa-miR-297, hsa-miR-4287, hsa-miR-4455, hsa-miR-4469, hsa-miR-4685-3p, hsa-miR-4713-5p, hsa-miR-4722-3p, hsa-miR-4760-3p, hsa-miR-511-3p, hsa-miR-567, hsa-miR-574-5p, hsa-miR-629-3p, hsa-miR-6727-3p, hsa-miR-6752-3p, hsa-miR-6867-3p, hsa-miR-6867-5p, hsa-miR-7113-3p

microRNA set: KCNQ3
